Set: NCIH226
Species: Homo sapiens
Database: Harmonizome dataset CCLE Cell Line Gene Expression Profiles
Set type: cell line
Association: gene-cell line associations by differential expression of gene across cell lines
Measurement: gene expression by microarray

High expression (194):
SARNP, FBXO2, GALNT9, BNC1, RBMS1, HMOX2, LETM2, IQCK, ITSN1, CLIC4, BDKRB1, ARHGEF26, GKN1, MARCHF3, NPPB, RIPOR1, LOC100506172, KLHL31, UPK3B, SYNPO2L, HSD3B1, WWC1, HCN4, ALDH1A2, REC114,
GDF5, TEX26-AS1, RAD18, DKFZp434L192, MYRF, LACTB, LOC100505942, KRT73, CD200, KCNU1, DAGLB, RDH10, DAW1, LOC100130548, STXBP6, OLFML1, PLXDC2, TMOD3, LOC100506558, MATN2, ZNF619, RRAS2, RPS27L, CAMK2A, ANO6,
SFTA1P, PSKH2, FAABTP, ARL2BP, OR2B3, FBXO22, LINC02901, UBE2F, COL19A1, PTPRF, ACO1, TNFAIP1, ISOC2, DNMT3L, ARSI, TRIM58, STAM, MRGPRF, SPRYD7, NLGN4Y, GSDME, NTNG1, CLCN5, UPK1B, UQCC1,
MAP7D3, WFDC6, ZNF134, CRB2, TRBV7-3, PRNT, TRIP4, MAGI2-AS3, ZNF584, SLFN12, LRRC1, LIMA1, IKBIP, PGM2, CALB2, WNK4, REC8, SRMS, IFNA16, IL17A, COL4A5, ARHGEF26-AS1, AP1S3, CLDN15, LLPH,
GPRC5B, LGALS13, SPATS2, VPS37A, RGS4, COPS2, ADAMTS3, SH2D4A, TRAV13-1, PLA2G2F, SNUPN, CCDC148, UAP1, DDX47, DAOA, TENM2, DIAPH3, CCDC38, ADGRG4, WNT3, ERC1, ADM, EHD1, KCNC4, PAWR,
TENT5B, USP54, LRRC8D, ACTL9, SLC22A9, GPR4, WT1, NOX1, EBNA1BP2, BICDL1, ENTPD7, FILIP1L, RASAL2, DIS3L2, LOC284950, ZNF480, SPPL2C, SNX8, CFAP299, PRR9, GADD45A, TBC1D2, ARHGAP23, DAPK3, SUMO3,
SLC24A1, DOCK5, OAZ2, VSTM1, MAEA, NR2E3, CDH20, HOXA-AS2, HYI, DENND1A, UBTD1, VTN, C15orf32, LOC100505658, TMEM40, PTGIS, BLZF1, NME7, DELEC1, SH3KBP1, PAPPA, SLPI, ASAP2, FDXR, AMELX,
CCNYL1, CYP7A1, MYCNOS, PSG4, CDH11, APOA1, MYCT1, NRXN3, S1PR1, DKFZp451B082, PEAK1, SNX33, MAPKAP1, BST1, TMEM37, SPEG, SLC7A7, FOLR3, ECM2

Low expression (165):
ZDHHC22 LURAP1 KYAT1 SLC14A2 MAG CLNK NAGA LINC00851 NUDT13 ENKUR ESS2 RCOR3 LINC00208 EPX LOC100505776 ZNF71 BAP1 ALKBH2 LOC441025 NF2 IL13 SLC25A35 CLCA1 BRME1 DPH6
GM2A NPRL2 INSM2 FAM53B ELOVL3 LOC100505711 GIPR ACBD3 CPN1 PBRM1 TASP1 CHKA CREB1 GLO1 MIA3 KRTAP13-1 GBA2 OR7A5 TOMM20 TRIM11 PRCP CYYR1 PTGDR GNPAT ARHGAP36
CCPG1 NDUFB4 IFNL1 MEGF9 SFI1 GALNT8 MBL1P FBXO28 SMDT1 MTMR3 SMAP2 GIGYF1 LOC51145 CRY2 ENPP7 PECR ASAH1 MRPL55 FBXO46 PIK3CA ALG12 CHCHD10 HYCC2 HRH4 NARF
THAP11 SOX2 SCPEP1 IGF2BP1 PCDHB12 GPANK1 TNRC6B FRAT2 TMEM230 CLK1 SRRM4 ARMCX3 TARBP1 LOC100652768 NCR3 SRSF8 SEBOX INTS7 RIBC1 CMTM2 RNF38 THAP7-AS1 OR7C1 SS18L1 CRYBB2
ANGEL2 HDAC6 CCDC14 KLC4 PLEKHM3 LOC400794 MTHFR PPIP5K1 PPP2R5A CDS2 BAIAP3 PDK3 ZMYM2 PGR INPP4A ASB13 ZNF10 DSTNP2 HJV YPEL1 FOXN3 LOC100507277 RTF1 CLECL1 FCGR2B
ATXN3 DRC10 RANGRF BRWD3 HDAC5 NIF3L1 RTL10 LGALS8-AS1 CIB2 CCDC167 PDXP NUP205 CLBA1 C11orf40 GALT LIN7B ZFYVE19 NACC1 TSLIG3B TRIM78P TSNAX VPS16 PYCR2 CDRT15L2 DNAJC28
MOGAT2 IRF2BP2 NKAIN3 ACO2 CRKL MUC15 HEMK1 HEXIM2 NDUFB1 DEPDC4 LOC285000 CUBN DEPDC5 WIF1 TACR2
